Organism: Homo sapiens
Source: Gene Ontology annotations
Aspect: molecular function
Evidence codes: IBA biological aspect of ancestor; IDA direct assay; IEA electronic annotation; IPI physical interaction; ISS sequence or structural similarity; NAS non-traceable author statement

Genes annotated directly (6):
- JAK3 (Janus kinase 3): enables, IBA
- SOCS2 (suppressor of cytokine signaling 2): enables, NAS PMID:12135564
- JAK2 (Janus kinase 2): enables, ISS; IBA; IEA
- TYK2 (tyrosine kinase 2): enables, IPI with GHR PMID:10502458; IBA
- GH1: enables, IPI with GHR PMID:1549776; IPI with GHR PMID:2825030; IPI with UniProtKB:P19941 PMID:2825030; IDA PMID:6303755; 5 more
- JAK1 (Janus kinase 1): enables, IBA; IEA; ISS PMID:10502458

Genes annotated directly: enables, IEA; IBA (4):
- CSHL1 (chorionic somatomammotropin hormone like 1)
- CSH2 (chorionic somatomammotropin hormone 2)
- CSH1 (chorionic somatomammotropin hormone 1)
- GH2

GO term: growth hormone receptor binding
Binding to a growth hormone receptor.
Identifier: GO:0005131
Parent terms: is a cytokine receptor binding; is a hormone receptor binding
